# Atrophoderma of Pierini and Pasini

Organism: Homo sapiens
Source: Enrichr library Rare Diseases AutoRIF ARCHS4 Predictions
Set type: genes associated with a disease
Resource: https://amp.pharm.mssm.edu/geneshot/

Genes (200):
SEMA4G, CPB2, F9, CFHR2, PGLYRP2, C1S, FGA, HAO2, NFAM1, PLXNB2, C4A, CYP4F3, TGOLN2, SERPINA7, TMEM63B, F11, ORM1, CFH, A1CF, SERPINF2, FURIN, C5, FGL1, SLC25A47, CD302,
C3P1, TMEM127, PRODH2, ARAP1, ABTB1, SERPINA5, C2orf72, ADH6, TNFRSF1A, ARHGEF10L, ARHGAP27, HGD, AGT, MTND4P20, EPHX1, C4BPA, AFM, SLC22A1, RXRA, PLCB2, BAAT, SERPINA1, CYP2C9, SEC16B, TMBIM1,
IQSEC1, CFI, DPYS, C2, MCL1, MINK1, TCIRG1, ADH1A, CYP2D6, APOC1, TMT1A, FGG, VSIR, SERPINC1, ACAA1, ARRB2, GAA, LRG1, GYS2, PLG, ITIH1, VTN, MST1, C1RL, INHBC,
ASGR2, GNMT, PBX2, PROC, GLUD1, CFB, MGAT1, GNAI2, C4B_2, HPX, HPD, TM9SF4, A2M, HPN, APOM, TF, UGT2B10, ABCA3, CTDSP1, NADK, PNPLA6, WDTC1, APLP2, CYP2E1, ACSM5,
HGFAC, ADH1B, FMO2, TGFBR2, F7, FMO5, SFTPA2, ALB, SLCO2B1, SERPINA11, AKR1C4, CP, G6PC1, CYP4A11, ITIH2, SERPINA3, GLYCTK, C4B, ITIH3, UGT2B7, CES1, ORM2, ADH4, H6PD, PON1,
SAA4, RP11-903H12.5, APOC4-APOC2, CHST15, POR, PAH, FCN3, ITM2B, SLC22A7, ABCG8, CYP2C8, MBL2, STAT6, NUCB1, MAT1A, ARHGEF11, HP, F12, APOC2, ANGPTL3, KHNYN, ATRN, GJB1, ASGR1, IL13RA1,
RGN, HSD17B6, APOH, F5, HPR, AHSG, RRBP1, RP5-966M1.6, SERPINA4, FTCD, SIRPA, SLCO1B1, C9, KNG1, DENND3, PHC2, PIPOX, ZSWIM8, SLC2A2, FGB, APOA5, AMBP, ITIH4, ALDH4A1, PPP6R2,
RP4-608O15.3, MLXIPL, UROC1, APOA2, PACSIN2, UGT1A4, ARG1, SLC38A3, MST1P2, AGXT, APOC3, EPAS1, PPP1R9B, SERPIND1, C8B, HAO1, SERPING1, LRP10, ISY1-RAB43, C8A, C6, F2, TMPRSS6, CFHR5, SUN2
